Organism: Homo sapiens
Source: Harmonizome dataset DISEASES Text-mining Gene-Disease Association Evidence Scores
Set type: disease
Association: gene-disease associations from automated text-mining of biomedical literature
Measurement: association by text-mining

Genes (359):
IFNL3, IFNA1, IFNA2, GOT1, GOT2, KRAS, SOS1, RAF1, ITPA, CD4, GGT1, CD81, BOC, IFNA17, FBL, IFNA21, FTH1, FTL, FBLL1, HFE, GGT2P, AFP, IFNB1, ALB, CLTC,
REXO1L1P, CXCL10, MX1, HAMP, ISG20, F2, OAS1, ISG15, PNPLA3, STAT1, IFNL2, PPP2R3B, IL10, TNF, TF, IFNAR1, HLA-C, IFI27, CYP2D6, MMUT, IFNAR2, CYP2D7, ALPG, ALPP, ALPL,
IFNL1, SOCS3, USP18, IFI44, TGFB1, TIMP1, TLR3, ENAM, NCAM1, CXCR3, KRT18, SEPSECS, CCR5, HLA-A, INS, LEP, TLR7, STAT2, KDELR2, HBE1, MTTP, THPO, CXCL9, SLC28A2, RNF125,
IRF7, RIGI, HSF4, IL1B, SLC28A3, CD86, KLRC1, CUTA, TLR2, IL6, CD19, CYP2R1, PRF1, DEPDC5, CARTPT, CXCL11, IL4, CYP2E1, EPO, IRF1, F8, KIR2DL3, HP, DDRGK1, TMEM50A,
SIKE1, HPR, PPIA, OASL, TAP2, CD27, ERVW-1, TLR4, LSM2, OAS2, HLA-DQA1, SLC40A1, ICAM1, CD83, FOXP3, MIA2, KLRD1, CD80, POLR2L, IMPDH1, MMP2, FASLG, CD82, KLRK1, TPO,
IL2RA, PIAS1, NELFCD, IL7R, RNASEL, CREM, MMP1, LTF, IDO1, CD69, GAD2, MBL2, LSM12, CPT1A, ASGR2, MPL, HAVCR2, IL2, LAMP1, CYP3A4, HLA-E, IRF3, CNR1, THAP12, B3GAT1,
TFR2, ASGR1, RSAD2, LSM10, SREBF1, IL18, CD79A, IFI6, MED9, EIF2S1, CYP1A2, SOCS1, GSTA3, GSTA2, GSTA4, APOB, GSTA1, OR4F29, CCL3, CCR2, APOA1, TRIM22, KIR2DS4, IRF9, KLRB1,
GALNT8, IMPDH2, CD68, TNFRSF1B, DDX5, MAVS, CCL2, FTCD, TLR9, TNFSF10, DBR1, SLC29A1, IFNE, TNFSF13B, RETN, TGFBRAP1, LDLR, SERPINA12, KLRC2, OCLN, KRT8, TYK2, CASP5, GC, HLA-B,
IFIT1, STAT3, RPS27L, NAA38, CSF2, STXBP5L, CD38, FCRL4, B2M, KRT7, DDX60, IRF2, OR10K2, IFNLR1, TFRC, HLA-DRB1, NAMPT, NCR1, CD5, UROD, IL10RA, REL, IFI44L, CABP1, CRP,
JAK1, IFITM1, LSM1, STMN2, PCBP2, HLA-DQA2, GPX5, IRF8, SMAD3, GPX4, ICOS, TG, PPP2CA, ACTG1, SLC25A29, GPX1, CXCL8, CTLA4, PRMT1, VCAM1, TNFRSF1A, OTOR, MICA, CLDN1, CABIN1,
CCL4, KIR2DL2, COPG1, EIF2AK2, KRT19, IFNA4, ADAR, RBP4, CLDN7, ABCB11, NCAPG, MMP9, MAPKAPK5, SPP1, TP53, FAS, CD40LG, CD1C, MYD88, PPA2, SOD2, SLC6A4, UGT1A1, OR2B2, CCL5,
CEP164, LGALS3BP, PTBP1, ABCB4, LTA, CYP27B1, IFNG, IRS1, ARG1, NKRF, UBP1, IFNGR2, SCARA5, PCNA, C4A, B3GAT2, FGD1, CYP2C9, KIR2DL1, CCL8, F9, P4HTM, FPR1, LCK, MAPKAPK3,
JUN, ZNF675, CD40, AKT1, CCR7, FCN2, HLA-DRB4, RARRES2, NXT1, FGL2, HLA-DPA1, CYGB, RCC1, TRIM37, ATAD5, JAK2, PMM1, RPS3A, SPAG1, HERC5, C3orf18, FBXL20, FCAR, ALLC, CAVIN3,
MED23, OAS3, CLEC3A, RPS27, PPARG, CNR2, CLEC2B, IFNA5, SERPINI1, IGF1, ENPP2, DGAT1, FLVCR1, FGF21, HMOX1, MTHFR, MKI67, TXN, SLC11A2, THEM5, CST3, CLEC10A, PDCD1, PRTN3, MFAP4,
NPC1L1, DPP4, CCL13, MAPK8, NOXA1, FOXO1, IFNGR1, CASP3, TIMP2

Gene list: hepatitis c
A viral infectious disease that results_in inflammation located_in liver, has_material_basis_in Hepatitis C virus, which is transmitted_by blood from an infected person enters the body of an uninfected person. The infection has_symptom fever, has_symptom fatigue, has_symptom loss of appetite, has_symptom nausea, has_symptom vomiting, has_symptom abdominal pain, has_symptom clay-colored bowel movements, has_symptom joint pain, and has_symptom jaundice. (Human Disease Ontology, DOID_1883)
